Organism: Homo sapiens
Source: miEAA, miRBase Seed family mature

microRNAs (1):
- hsa-miR-1237-3p

microRNA set: CCUUCUG
